GO term: regulation of serotonin secretion
Species: Mus musculus
Database: Gene Ontology annotations
Description: Any process that modulates the frequency, rate or extent of the regulated release of serotonin.
Identifier: GO:0014062
Parent terms: is a regulation of monoatomic ion transport; is a regulation of secretion by cell
Regulates: regulates serotonin secretion
Child terms with annotated genes: negative regulation of serotonin secretion (6); positive regulation of serotonin secretion (3)
Aspect: biological process
Evidence codes: IEA electronic annotation; IMP mutant phenotype; ISO sequence orthology

Genes annotated directly (2):
- Crh (corticotropin releasing hormone): involved in, ISO; IEA
- Htr1a (5-hydroxytryptamine (serotonin) receptor 1A): involved in, IMP PMID:9826725

Further genes annotated to more specific terms (9):
Htr7, Cd300a, Slc6a4, Maob, Lgals3, Crhr2, Htr1b, Hrh3, Cnr1
